# disordered domain specific binding (GO:0097718)

Organism: Homo sapiens
Source: miEAA, GO Annotations indirect mature

microRNAs (778):
hsa-let-7a-2-3p, hsa-let-7a-3p, hsa-let-7a-5p, hsa-let-7b-3p, hsa-let-7b-5p, hsa-let-7c-5p, hsa-let-7d-5p, hsa-let-7e-5p, hsa-let-7f-1-3p, hsa-let-7f-2-3p, hsa-let-7f-5p, hsa-let-7g-3p, hsa-let-7g-5p, hsa-let-7i-5p, hsa-miR-1-3p, hsa-miR-100-5p, hsa-miR-101-3p, hsa-miR-103a-3p, hsa-miR-106a-3p, hsa-miR-106a-5p, hsa-miR-106b-3p, hsa-miR-106b-5p, hsa-miR-107, hsa-miR-10a-5p, hsa-miR-10b-5p,
hsa-miR-1178-5p, hsa-miR-1182, hsa-miR-1185-1-3p, hsa-miR-1185-2-3p, hsa-miR-1200, hsa-miR-1206, hsa-miR-1207-5p, hsa-miR-1208, hsa-miR-122-5p, hsa-miR-1225-3p, hsa-miR-1226-3p, hsa-miR-1228-3p, hsa-miR-1228-5p, hsa-miR-1229-3p, hsa-miR-1233-3p, hsa-miR-1233-5p, hsa-miR-1236-3p, hsa-miR-1238-5p, hsa-miR-124-3p, hsa-miR-1244, hsa-miR-1247-3p, hsa-miR-1249-5p, hsa-miR-1252-3p, hsa-miR-1252-5p, hsa-miR-1255a,
hsa-miR-1255b-2-3p, hsa-miR-1255b-5p, hsa-miR-1258, hsa-miR-125a-3p, hsa-miR-125a-5p, hsa-miR-125b-1-3p, hsa-miR-125b-5p, hsa-miR-126-5p, hsa-miR-1264, hsa-miR-1266-3p, hsa-miR-1267, hsa-miR-127-5p, hsa-miR-1270, hsa-miR-1273h-5p, hsa-miR-1275, hsa-miR-1277-5p, hsa-miR-1278, hsa-miR-128-3p, hsa-miR-1285-3p, hsa-miR-129-2-3p, hsa-miR-1292-3p, hsa-miR-1294, hsa-miR-1296-3p, hsa-miR-1296-5p, hsa-miR-1297,
hsa-miR-1301-3p, hsa-miR-1302, hsa-miR-1305, hsa-miR-130b-3p, hsa-miR-132-3p, hsa-miR-1321, hsa-miR-1322, hsa-miR-1323, hsa-miR-1324, hsa-miR-133b, hsa-miR-1343-5p, hsa-miR-137-3p, hsa-miR-139-5p, hsa-miR-141-3p, hsa-miR-141-5p, hsa-miR-143-3p, hsa-miR-143-5p, hsa-miR-145-5p, hsa-miR-146a-5p, hsa-miR-148a-3p, hsa-miR-148b-3p, hsa-miR-149-3p, hsa-miR-149-5p, hsa-miR-150-3p, hsa-miR-150-5p,
hsa-miR-151a-5p, hsa-miR-152-3p, hsa-miR-155-3p, hsa-miR-155-5p, hsa-miR-15a-5p, hsa-miR-15b-5p, hsa-miR-16-5p, hsa-miR-17-3p, hsa-miR-17-5p, hsa-miR-181a-5p, hsa-miR-181b-5p, hsa-miR-181c-5p, hsa-miR-181d-5p, hsa-miR-183-5p, hsa-miR-185-3p, hsa-miR-185-5p, hsa-miR-186-3p, hsa-miR-186-5p, hsa-miR-188-5p, hsa-miR-18a-5p, hsa-miR-18b-5p, hsa-miR-1909-3p, hsa-miR-190a-3p, hsa-miR-1911-3p, hsa-miR-192-3p,
hsa-miR-192-5p, hsa-miR-193b-3p, hsa-miR-194-3p, hsa-miR-195-3p, hsa-miR-195-5p, hsa-miR-196a-3p, hsa-miR-1972, hsa-miR-1976, hsa-miR-199a-5p, hsa-miR-19a-3p, hsa-miR-19b-3p, hsa-miR-200a-3p, hsa-miR-200b-3p, hsa-miR-200c-5p, hsa-miR-202-3p, hsa-miR-203a-3p, hsa-miR-204-5p, hsa-miR-205-3p, hsa-miR-205-5p, hsa-miR-2052, hsa-miR-206, hsa-miR-208a-3p, hsa-miR-208b-3p, hsa-miR-20a-5p, hsa-miR-20b-3p,
hsa-miR-20b-5p, hsa-miR-21-5p, hsa-miR-211-3p, hsa-miR-2110, hsa-miR-2113, hsa-miR-2115-3p, hsa-miR-212-3p, hsa-miR-214-3p, hsa-miR-214-5p, hsa-miR-215-5p, hsa-miR-218-2-3p, hsa-miR-218-5p, hsa-miR-219a-1-3p, hsa-miR-219a-2-3p, hsa-miR-219b-3p, hsa-miR-221-3p, hsa-miR-221-5p, hsa-miR-222-3p, hsa-miR-223-3p, hsa-miR-223-5p, hsa-miR-224-3p, hsa-miR-224-5p, hsa-miR-2276-5p, hsa-miR-2278, hsa-miR-23a-3p,
hsa-miR-23b-3p, hsa-miR-24-3p, hsa-miR-2467-3p, hsa-miR-25-3p, hsa-miR-26a-1-3p, hsa-miR-26a-5p, hsa-miR-26b-5p, hsa-miR-27a-3p, hsa-miR-27b-3p, hsa-miR-28-3p, hsa-miR-28-5p, hsa-miR-296-3p, hsa-miR-29a-3p, hsa-miR-29b-1-5p, hsa-miR-29b-2-5p, hsa-miR-29b-3p, hsa-miR-29c-3p, hsa-miR-300, hsa-miR-302a-3p, hsa-miR-302b-3p, hsa-miR-302c-3p, hsa-miR-302d-3p, hsa-miR-302e, hsa-miR-302f, hsa-miR-3065-5p,
hsa-miR-3074-3p, hsa-miR-30a-5p, hsa-miR-30b-3p, hsa-miR-30b-5p, hsa-miR-30c-5p, hsa-miR-30d-5p, hsa-miR-30e-5p, hsa-miR-3117-5p, hsa-miR-3125, hsa-miR-3127-3p, hsa-miR-3133, hsa-miR-3138, hsa-miR-3144-5p, hsa-miR-3145-5p, hsa-miR-3150a-3p, hsa-miR-3150b-3p, hsa-miR-3152-3p, hsa-miR-3161, hsa-miR-3162-3p, hsa-miR-3165, hsa-miR-3166, hsa-miR-3175, hsa-miR-3176, hsa-miR-3187-5p, hsa-miR-3190-5p,
hsa-miR-3191-3p, hsa-miR-32-5p, hsa-miR-320a-3p, hsa-miR-323a-3p, hsa-miR-324-3p, hsa-miR-324-5p, hsa-miR-329-3p, hsa-miR-330-3p, hsa-miR-331-3p, hsa-miR-335-3p, hsa-miR-335-5p, hsa-miR-339-5p, hsa-miR-33a-5p, hsa-miR-340-5p, hsa-miR-342-5p, hsa-miR-346, hsa-miR-34a-5p, hsa-miR-34c-3p, hsa-miR-34c-5p, hsa-miR-3529-3p, hsa-miR-3529-5p, hsa-miR-3606-5p, hsa-miR-3609, hsa-miR-361-3p, hsa-miR-361-5p,
hsa-miR-3613-3p, hsa-miR-3614-5p, hsa-miR-3616-3p, hsa-miR-3617-5p, hsa-miR-3619-5p, hsa-miR-362-3p, hsa-miR-362-5p, hsa-miR-3620-3p, hsa-miR-363-3p, hsa-miR-3650, hsa-miR-3658, hsa-miR-3662, hsa-miR-3664-5p, hsa-miR-367-3p, hsa-miR-3674, hsa-miR-3675-5p, hsa-miR-3678-3p, hsa-miR-3689a-3p, hsa-miR-3689b-3p, hsa-miR-3689c, hsa-miR-3692-3p, hsa-miR-370-3p, hsa-miR-371a-5p, hsa-miR-372-3p, hsa-miR-372-5p,
hsa-miR-373-3p, hsa-miR-374a-3p, hsa-miR-375-3p, hsa-miR-376a-5p, hsa-miR-376c-3p, hsa-miR-377-3p, hsa-miR-378a-3p, hsa-miR-378a-5p, hsa-miR-379-5p, hsa-miR-381-3p, hsa-miR-382-3p, hsa-miR-382-5p, hsa-miR-3909, hsa-miR-3915, hsa-miR-3916, hsa-miR-3924, hsa-miR-3926, hsa-miR-3927-3p, hsa-miR-3928-3p, hsa-miR-3929, hsa-miR-3941, hsa-miR-3943, hsa-miR-3944-5p, hsa-miR-3976, hsa-miR-410-3p,
hsa-miR-421, hsa-miR-423-5p, hsa-miR-424-5p, hsa-miR-425-5p, hsa-miR-4251, hsa-miR-4257, hsa-miR-4259, hsa-miR-4266, hsa-miR-4269, hsa-miR-4270, hsa-miR-4271, hsa-miR-4272, hsa-miR-4276, hsa-miR-4282, hsa-miR-4283, hsa-miR-4286, hsa-miR-4298, hsa-miR-4300, hsa-miR-4306, hsa-miR-4307, hsa-miR-431-5p, hsa-miR-4310, hsa-miR-4316, hsa-miR-4318, hsa-miR-432-5p,
hsa-miR-4323, hsa-miR-4324, hsa-miR-4325, hsa-miR-4326, hsa-miR-4424, hsa-miR-4428, hsa-miR-4433a-3p, hsa-miR-4433b-3p, hsa-miR-4434, hsa-miR-4436b-3p, hsa-miR-4441, hsa-miR-4455, hsa-miR-4458, hsa-miR-4465, hsa-miR-4466, hsa-miR-4468, hsa-miR-4469, hsa-miR-4470, hsa-miR-4476, hsa-miR-4478, hsa-miR-4486, hsa-miR-4489, hsa-miR-4495, hsa-miR-449a, hsa-miR-449b-3p,
hsa-miR-449b-5p, hsa-miR-4500, hsa-miR-4502, hsa-miR-4504, hsa-miR-450a-2-3p, hsa-miR-450b-3p, hsa-miR-4510, hsa-miR-4514, hsa-miR-4516, hsa-miR-4517, hsa-miR-4520-3p, hsa-miR-4524b-3p, hsa-miR-4525, hsa-miR-4530, hsa-miR-4531, hsa-miR-4533, hsa-miR-4537, hsa-miR-454-3p, hsa-miR-455-3p, hsa-miR-4632-5p, hsa-miR-4635, hsa-miR-4640-5p, hsa-miR-4641, hsa-miR-4642, hsa-miR-4644,
hsa-miR-4648, hsa-miR-4649-5p, hsa-miR-4650-5p, hsa-miR-4651, hsa-miR-4652-5p, hsa-miR-4664-5p, hsa-miR-4665-5p, hsa-miR-4666a-3p, hsa-miR-4668-5p, hsa-miR-4677-3p, hsa-miR-4679, hsa-miR-4682, hsa-miR-4683, hsa-miR-4688, hsa-miR-4689, hsa-miR-4690-3p, hsa-miR-4691-3p, hsa-miR-4691-5p, hsa-miR-4692, hsa-miR-4693-5p, hsa-miR-4694-3p, hsa-miR-4697-3p, hsa-miR-4703-3p, hsa-miR-4708-5p, hsa-miR-4711-3p,
hsa-miR-4716-3p, hsa-miR-4722-5p, hsa-miR-4723-5p, hsa-miR-4724-5p, hsa-miR-4725-3p, hsa-miR-4726-5p, hsa-miR-4728-5p, hsa-miR-4729, hsa-miR-4731-3p, hsa-miR-4731-5p, hsa-miR-4732-5p, hsa-miR-4736, hsa-miR-4739, hsa-miR-4742-5p, hsa-miR-4756-5p, hsa-miR-4757-5p, hsa-miR-4763-3p, hsa-miR-4767, hsa-miR-4776-3p, hsa-miR-4779, hsa-miR-4784, hsa-miR-4786-5p, hsa-miR-4789-3p, hsa-miR-4789-5p, hsa-miR-4793-3p,
hsa-miR-4795-3p, hsa-miR-4795-5p, hsa-miR-4796-3p, hsa-miR-4797-5p, hsa-miR-4801, hsa-miR-4803, hsa-miR-483-3p, hsa-miR-484, hsa-miR-485-3p, hsa-miR-485-5p, hsa-miR-486-5p, hsa-miR-487a-3p, hsa-miR-488-5p, hsa-miR-491-5p, hsa-miR-494-3p, hsa-miR-495-3p, hsa-miR-495-5p, hsa-miR-496, hsa-miR-497-3p, hsa-miR-497-5p, hsa-miR-499a-5p, hsa-miR-499b-5p, hsa-miR-5003-5p, hsa-miR-500a-3p, hsa-miR-500b-5p,
hsa-miR-501-5p, hsa-miR-5010-3p, hsa-miR-5010-5p, hsa-miR-5011-5p, hsa-miR-503-3p, hsa-miR-503-5p, hsa-miR-504-5p, hsa-miR-505-3p, hsa-miR-505-5p, hsa-miR-508-5p, hsa-miR-5089-3p, hsa-miR-5089-5p, hsa-miR-511-3p, hsa-miR-512-3p, hsa-miR-512-5p, hsa-miR-513b-3p, hsa-miR-5189-5p, hsa-miR-518c-3p, hsa-miR-5192, hsa-miR-5193, hsa-miR-5196-3p, hsa-miR-5197-5p, hsa-miR-519a-3p, hsa-miR-519b-3p, hsa-miR-519c-3p,
hsa-miR-519d-3p, hsa-miR-520a-3p, hsa-miR-520b-3p, hsa-miR-520c-3p, hsa-miR-520d-3p, hsa-miR-520d-5p, hsa-miR-520e-3p, hsa-miR-520g-3p, hsa-miR-520h, hsa-miR-522-3p, hsa-miR-524-5p, hsa-miR-526b-3p, hsa-miR-526b-5p, hsa-miR-539-3p, hsa-miR-541-3p, hsa-miR-542-3p, hsa-miR-543, hsa-miR-544a, hsa-miR-544b, hsa-miR-548a-5p, hsa-miR-548ab, hsa-miR-548ad-5p, hsa-miR-548ae-5p, hsa-miR-548ah-5p, hsa-miR-548ak,
hsa-miR-548am-5p, hsa-miR-548ap-5p, hsa-miR-548aq-5p, hsa-miR-548ar-5p, hsa-miR-548as-5p, hsa-miR-548at-5p, hsa-miR-548au-5p, hsa-miR-548av-3p, hsa-miR-548av-5p, hsa-miR-548ay-5p, hsa-miR-548az-5p, hsa-miR-548b-5p, hsa-miR-548bb-5p, hsa-miR-548c-3p, hsa-miR-548c-5p, hsa-miR-548d-5p, hsa-miR-548g-3p, hsa-miR-548h-5p, hsa-miR-548i, hsa-miR-548j-5p, hsa-miR-548k, hsa-miR-548l, hsa-miR-548o-5p, hsa-miR-548s, hsa-miR-548t-5p,
hsa-miR-548w, hsa-miR-548y, hsa-miR-550a-3p, hsa-miR-552-5p, hsa-miR-556-5p, hsa-miR-5580-3p, hsa-miR-5583-3p, hsa-miR-5584-5p, hsa-miR-5587-3p, hsa-miR-5589-5p, hsa-miR-559, hsa-miR-5590-5p, hsa-miR-5591-5p, hsa-miR-561-3p, hsa-miR-562, hsa-miR-5680, hsa-miR-5682, hsa-miR-5685, hsa-miR-5688, hsa-miR-5689, hsa-miR-5690, hsa-miR-5691, hsa-miR-5692b, hsa-miR-5692c, hsa-miR-5693,
hsa-miR-5696, hsa-miR-5698, hsa-miR-5702, hsa-miR-5703, hsa-miR-571, hsa-miR-574-3p, hsa-miR-579-3p, hsa-miR-580-3p, hsa-miR-582-5p, hsa-miR-584-5p, hsa-miR-589-5p, hsa-miR-590-3p, hsa-miR-590-5p, hsa-miR-595, hsa-miR-599, hsa-miR-600, hsa-miR-603, hsa-miR-605-5p, hsa-miR-6072, hsa-miR-6074, hsa-miR-608, hsa-miR-6089, hsa-miR-6090, hsa-miR-610, hsa-miR-612,
hsa-miR-6126, hsa-miR-6127, hsa-miR-6129, hsa-miR-6130, hsa-miR-6132, hsa-miR-6133, hsa-miR-6134, hsa-miR-615-3p, hsa-miR-6165, hsa-miR-619-5p, hsa-miR-620, hsa-miR-622, hsa-miR-624-3p, hsa-miR-625-5p, hsa-miR-626, hsa-miR-630, hsa-miR-634, hsa-miR-637, hsa-miR-638, hsa-miR-641, hsa-miR-642a-5p, hsa-miR-644a, hsa-miR-6499-3p, hsa-miR-6500-3p, hsa-miR-6501-3p,
hsa-miR-6501-5p, hsa-miR-6502-3p, hsa-miR-6505-5p, hsa-miR-6506-5p, hsa-miR-6508-5p, hsa-miR-651-3p, hsa-miR-6510-5p, hsa-miR-6512-3p, hsa-miR-6513-5p, hsa-miR-6514-3p, hsa-miR-6516-3p, hsa-miR-6516-5p, hsa-miR-652-3p, hsa-miR-654-5p, hsa-miR-656-3p, hsa-miR-660-3p, hsa-miR-661, hsa-miR-663a, hsa-miR-664b-3p, hsa-miR-665, hsa-miR-6715b-5p, hsa-miR-6716-5p, hsa-miR-6720-5p, hsa-miR-6721-5p, hsa-miR-6722-3p,
hsa-miR-6726-5p, hsa-miR-6728-5p, hsa-miR-6729-5p, hsa-miR-6731-5p, hsa-miR-6732-5p, hsa-miR-6735-3p, hsa-miR-6735-5p, hsa-miR-6737-5p, hsa-miR-6743-5p, hsa-miR-6744-3p, hsa-miR-6747-5p, hsa-miR-6749-3p, hsa-miR-675-5p, hsa-miR-6751-5p, hsa-miR-6752-5p, hsa-miR-6753-5p, hsa-miR-6754-5p, hsa-miR-6755-3p, hsa-miR-6756-3p, hsa-miR-6756-5p, hsa-miR-6758-3p, hsa-miR-6758-5p, hsa-miR-6760-3p, hsa-miR-6760-5p, hsa-miR-6762-5p,
hsa-miR-6763-5p, hsa-miR-6766-5p, hsa-miR-6769a-3p, hsa-miR-6777-3p, hsa-miR-6778-5p, hsa-miR-6779-5p, hsa-miR-6780a-3p, hsa-miR-6780a-5p, hsa-miR-6780b-5p, hsa-miR-6785-5p, hsa-miR-6792-3p, hsa-miR-6794-5p, hsa-miR-6797-5p, hsa-miR-6798-3p, hsa-miR-6798-5p, hsa-miR-6799-5p, hsa-miR-6803-5p, hsa-miR-6805-3p, hsa-miR-6807-5p, hsa-miR-6808-3p, hsa-miR-6810-5p, hsa-miR-6811-3p, hsa-miR-6812-5p, hsa-miR-6816-3p, hsa-miR-6817-3p,
hsa-miR-6819-5p, hsa-miR-6825-5p, hsa-miR-6826-3p, hsa-miR-6827-5p, hsa-miR-6831-5p, hsa-miR-6832-5p, hsa-miR-6835-5p, hsa-miR-6836-5p, hsa-miR-6838-5p, hsa-miR-6842-5p, hsa-miR-6845-3p, hsa-miR-6845-5p, hsa-miR-6847-5p, hsa-miR-6849-3p, hsa-miR-6852-3p, hsa-miR-6852-5p, hsa-miR-6856-3p, hsa-miR-6856-5p, hsa-miR-6857-5p, hsa-miR-6858-5p, hsa-miR-6859-5p, hsa-miR-6860, hsa-miR-6864-5p, hsa-miR-6865-3p, hsa-miR-6866-5p,
hsa-miR-6870-5p, hsa-miR-6871-3p, hsa-miR-6873-3p, hsa-miR-6873-5p, hsa-miR-6876-3p, hsa-miR-6876-5p, hsa-miR-6879-3p, hsa-miR-6879-5p, hsa-miR-6880-5p, hsa-miR-6881-3p, hsa-miR-6882-5p, hsa-miR-6883-5p, hsa-miR-6884-5p, hsa-miR-6888-5p, hsa-miR-6891-3p, hsa-miR-6892-3p, hsa-miR-6893-3p, hsa-miR-7-1-3p, hsa-miR-7-2-3p, hsa-miR-7106-5p, hsa-miR-7110-3p, hsa-miR-7110-5p, hsa-miR-7111-3p, hsa-miR-7111-5p, hsa-miR-7112-3p,
hsa-miR-7112-5p, hsa-miR-7113-5p, hsa-miR-7150, hsa-miR-7152-5p, hsa-miR-7155-5p, hsa-miR-7157-5p, hsa-miR-7160-5p, hsa-miR-744-5p, hsa-miR-758-3p, hsa-miR-758-5p, hsa-miR-760, hsa-miR-761, hsa-miR-765, hsa-miR-766-3p, hsa-miR-767-5p, hsa-miR-769-3p, hsa-miR-7703, hsa-miR-7843-3p, hsa-miR-7843-5p, hsa-miR-7850-5p, hsa-miR-7973, hsa-miR-7977, hsa-miR-8054, hsa-miR-8055, hsa-miR-8067,
hsa-miR-8071, hsa-miR-8073, hsa-miR-8085, hsa-miR-8088, hsa-miR-8485, hsa-miR-874-5p, hsa-miR-877-3p, hsa-miR-877-5p, hsa-miR-889-3p, hsa-miR-892a, hsa-miR-920, hsa-miR-92a-1-5p, hsa-miR-92a-2-5p, hsa-miR-92a-3p, hsa-miR-92b-3p, hsa-miR-93-3p, hsa-miR-93-5p, hsa-miR-935, hsa-miR-937-5p, hsa-miR-939-3p, hsa-miR-939-5p, hsa-miR-944, hsa-miR-95-5p, hsa-miR-96-5p, hsa-miR-98-3p,
hsa-miR-98-5p, hsa-miR-99a-3p, hsa-miR-99a-5p
